# PTER

Organism: Homo sapiens
Source: miEAA, NPInter mature

microRNAs (10):
hsa-miR-33a-3p hsa-miR-425-3p hsa-miR-3171 hsa-miR-568 hsa-miR-342-3p hsa-miR-143-3p hsa-miR-377-3p hsa-miR-203a-3p hsa-miR-4307 hsa-miR-137-3p
